Organism: Homo sapiens
Source: miEAA, NPInter mature

microRNAs (17):
- hsa-miR-101-3p
- hsa-miR-1206
- hsa-miR-127-3p
- hsa-miR-1322
- hsa-miR-186-3p
- hsa-miR-28-3p
- hsa-miR-302c-3p
- hsa-miR-3125
- hsa-miR-361-3p
- hsa-miR-4270
- hsa-miR-4317
- hsa-miR-485-3p
- hsa-miR-487a-3p
- hsa-miR-510-5p
- hsa-miR-593-3p
- hsa-miR-608
- hsa-miR-764

microRNA set: LGI3
